Organism: Rattus norvegicus
Source: Alliance of Genome Resources disease annotations
Evidence codes: IEA electronic annotation

Associated genes (1):
- Prg4 (proteoglycan 4): implicated via orthology, IEA based on PRG4 (Hsa)

Disease: pericarditis
A pericardium disease that is characterized by an inflammation of the pericardium and has symptom chest pain.
Identifier: DOID:1787
Synonyms: pleuropericarditis
Parent terms: is a pericardium disease
